oridonin
Homo sapiens, Harmonizome dataset GeneRIF Biological Term Annotations

Set type: biological term
Association: gene-biological term associations from literature-supported statements describing functions of genes
Measurement: association by literature curation

Genes (14):
HSPA1A, CDKN2A, MAP3K5, AR, MAPK8, MTOR, CDKN1B, CDKN1A, APAF1, MET, KLK3, CASP3, MYC, LYN
